# O-acyltransferase activity (GO:0008374)

Organism: Homo sapiens
Source: miEAA, GO Annotations indirect mature

microRNAs (213):
hsa-miR-302c-5p hsa-miR-6749-3p hsa-miR-4738-3p hsa-miR-584-3p hsa-miR-34a-5p hsa-miR-548x-5p hsa-miR-3157-5p hsa-miR-449b-5p hsa-miR-593-3p hsa-miR-3156-3p hsa-miR-374a-5p hsa-miR-5588-3p hsa-miR-302e hsa-miR-4533 hsa-miR-302d-3p hsa-miR-6799-5p hsa-miR-5692c hsa-miR-6746-5p hsa-miR-4755-3p hsa-miR-9-3p hsa-miR-130a-3p hsa-miR-377-5p hsa-miR-103a-2-5p hsa-miR-4768-3p hsa-miR-6817-3p
hsa-miR-665 hsa-miR-4478 hsa-miR-1468-3p hsa-miR-30c-5p hsa-miR-10b-5p hsa-miR-651-3p hsa-miR-5590-3p hsa-miR-6086 hsa-miR-7160-5p hsa-miR-1228-3p hsa-miR-3187-3p hsa-miR-302a-3p hsa-miR-484 hsa-miR-6851-5p hsa-miR-7108-5p hsa-miR-544b hsa-miR-6134 hsa-miR-3149 hsa-miR-615-3p hsa-miR-10a-5p hsa-miR-100-3p hsa-miR-93-3p hsa-miR-4433a-3p hsa-miR-338-3p hsa-miR-4435
hsa-miR-340-5p hsa-miR-4695-5p hsa-miR-3160-3p hsa-miR-1260b hsa-miR-19b-3p hsa-miR-455-3p hsa-miR-7977 hsa-miR-181b-5p hsa-miR-6895-3p hsa-miR-146b-5p hsa-miR-6873-3p hsa-miR-302d-5p hsa-miR-541-3p hsa-miR-4487 hsa-miR-3929 hsa-miR-4324 hsa-miR-181d-5p hsa-miR-3908 hsa-miR-652-3p hsa-miR-449a hsa-miR-188-3p hsa-miR-369-3p hsa-miR-1247-3p hsa-miR-122b-3p hsa-miR-454-3p
hsa-miR-3665 hsa-miR-4663 hsa-miR-548aw hsa-miR-519c-3p hsa-miR-6752-3p hsa-miR-142-5p hsa-miR-568 hsa-miR-3689d hsa-miR-4262 hsa-miR-6760-5p hsa-miR-30d-5p hsa-miR-141-3p hsa-miR-6878-5p hsa-miR-4766-3p hsa-miR-382-5p hsa-miR-181c-5p hsa-miR-374b-5p hsa-miR-6808-5p hsa-miR-302f hsa-miR-302b-5p hsa-miR-6771-5p hsa-miR-6814-5p hsa-miR-34c-5p hsa-miR-6721-5p hsa-miR-7847-3p
hsa-miR-7515 hsa-miR-218-2-3p hsa-miR-548g-5p hsa-miR-1909-3p hsa-miR-301b-3p hsa-miR-193b-3p hsa-miR-6089 hsa-miR-3163 hsa-miR-3190-3p hsa-miR-6833-5p hsa-miR-4722-5p hsa-miR-8077 hsa-miR-548s hsa-miR-373-3p hsa-miR-4495 hsa-miR-519b-3p hsa-miR-7113-3p hsa-miR-6893-5p hsa-miR-2114-5p hsa-miR-124-3p hsa-miR-520e-3p hsa-miR-30e-5p hsa-miR-30a-5p hsa-miR-21-3p hsa-miR-203a-3p
hsa-miR-519a-3p hsa-miR-6722-3p hsa-miR-302c-3p hsa-miR-4711-5p hsa-miR-940 hsa-miR-4310 hsa-miR-758-5p hsa-miR-6835-3p hsa-miR-5583-3p hsa-miR-181a-5p hsa-miR-4756-3p hsa-miR-892c-5p hsa-miR-3202 hsa-miR-301a-3p hsa-miR-342-3p hsa-miR-125a-5p hsa-miR-186-5p hsa-miR-4691-5p hsa-miR-1200 hsa-let-7c-5p hsa-miR-19a-3p hsa-miR-558 hsa-miR-520a-3p hsa-miR-548f-5p hsa-miR-520d-3p
hsa-miR-5692b hsa-miR-485-5p hsa-miR-5680 hsa-miR-3911 hsa-miR-7157-5p hsa-miR-5690 hsa-miR-6875-3p hsa-miR-4474-3p hsa-miR-548av-3p hsa-miR-6845-3p hsa-miR-1260a hsa-miR-132-3p hsa-miR-588 hsa-miR-3133 hsa-miR-6880-5p hsa-miR-4763-3p hsa-miR-548au-3p hsa-miR-520b-3p hsa-miR-24-3p hsa-miR-302b-3p hsa-miR-3189-5p hsa-miR-6884-5p hsa-miR-4778-3p hsa-miR-520c-3p hsa-miR-378a-5p
hsa-miR-5008-5p hsa-miR-3666 hsa-miR-4649-3p hsa-miR-3942-5p hsa-miR-4736 hsa-miR-4446-5p hsa-miR-449c-5p hsa-miR-548aj-5p hsa-miR-7110-3p hsa-miR-6516-5p hsa-miR-26b-5p hsa-miR-4295 hsa-miR-335-5p hsa-miR-3919 hsa-miR-6792-3p hsa-miR-891a-3p hsa-miR-2115-3p hsa-miR-6499-3p hsa-miR-130b-3p hsa-miR-30b-5p hsa-miR-6818-3p hsa-miR-4284 hsa-miR-4691-3p hsa-miR-6756-3p hsa-miR-1827
hsa-miR-4701-5p hsa-miR-3688-5p hsa-miR-584-5p hsa-miR-3934-5p hsa-miR-654-5p hsa-miR-122-5p hsa-miR-4703-5p hsa-miR-6783-5p hsa-miR-219b-3p hsa-miR-1207-5p hsa-miR-200a-3p hsa-miR-372-3p hsa-miR-155-5p
